Set: regulation of proteolysis (GO:0030162)
Species: Drosophila melanogaster
Database: FlyEnrichr library GO Biological Process GeneRIF Predicted zscore
Set type: genes predicted for the term from their co-expression with genes already linked to it

Genes (14):
dx, da, Set8, Ino80, chm, CycE, ADD1, Cenp-C, Chro, Tudor-SN, pzg, nito, mnb, CtBP
